microRNA set: GO0005759 mitochondrial matrix
Species: Homo sapiens
Database: miEAA, miRWalk GO mature

microRNAs (177):
hsa-miR-106a-5p, hsa-miR-30a-3p, hsa-miR-26b-5p, hsa-miR-615-3p, hsa-miR-16-5p, hsa-miR-15a-3p, hsa-miR-222-3p, hsa-miR-29a-3p, hsa-miR-200c-3p, hsa-miR-215-5p, hsa-miR-142-3p, hsa-miR-877-5p, hsa-miR-20a-3p, hsa-miR-125b-5p, hsa-miR-1226-3p, hsa-miR-99b-5p, hsa-miR-25-3p, hsa-miR-151a-3p, hsa-miR-455-5p, hsa-miR-10a-5p, hsa-miR-155-5p, hsa-miR-93-3p, hsa-miR-181d-5p, hsa-miR-372-3p, hsa-miR-101-3p,
hsa-miR-23b-5p, hsa-miR-7-5p, hsa-miR-421, hsa-miR-194-5p, hsa-miR-196a-5p, hsa-miR-375-3p, hsa-miR-18a-5p, hsa-miR-425-3p, hsa-miR-125a-5p, hsa-miR-99a-5p, hsa-miR-193b-3p, hsa-miR-522-3p, hsa-miR-429, hsa-miR-3679-3p, hsa-miR-17-3p, hsa-miR-760, hsa-miR-18a-3p, hsa-let-7c-5p, hsa-miR-500a-3p, hsa-miR-455-3p, hsa-miR-548b-3p, hsa-miR-214-3p, hsa-miR-1914-3p, hsa-miR-23b-3p, hsa-miR-31-3p,
hsa-miR-191-5p, hsa-miR-19a-3p, hsa-miR-181b-5p, hsa-miR-197-3p, hsa-miR-192-5p, hsa-miR-141-3p, hsa-miR-324-5p, hsa-miR-27b-3p, hsa-miR-503-5p, hsa-miR-26a-5p, hsa-miR-299-3p, hsa-miR-34a-5p, hsa-miR-1270, hsa-miR-30c-5p, hsa-miR-301a-3p, hsa-miR-1914-5p, hsa-miR-21-5p, hsa-miR-1-3p, hsa-miR-103a-3p, hsa-miR-1909-5p, hsa-miR-15a-5p, hsa-miR-876-3p, hsa-miR-130b-5p, hsa-miR-629-3p, hsa-miR-320b,
hsa-miR-186-5p, hsa-miR-1301-3p, hsa-miR-124-3p, hsa-miR-200a-3p, hsa-miR-940, hsa-miR-181a-5p, hsa-miR-506-3p, hsa-miR-302d-3p, hsa-miR-339-5p, hsa-miR-9-5p, hsa-miR-100-5p, hsa-miR-200b-3p, hsa-miR-149-5p, hsa-miR-218-5p, hsa-let-7a-3p, hsa-miR-30b-5p, hsa-miR-98-5p, hsa-miR-326, hsa-miR-92a-3p, hsa-miR-130b-3p, hsa-miR-106b-5p, hsa-miR-146a-5p, hsa-miR-550a-3p, hsa-miR-342-3p, hsa-miR-1303,
hsa-miR-892b, hsa-miR-377-3p, hsa-miR-769-3p, hsa-miR-92a-1-5p, hsa-let-7a-5p, hsa-miR-501-3p, hsa-miR-196b-5p, hsa-miR-193a-3p, hsa-miR-652-3p, hsa-miR-28-5p, hsa-miR-148b-3p, hsa-miR-518a-5p, hsa-miR-20a-5p, hsa-miR-204-5p, hsa-miR-10b-5p, hsa-miR-133a-3p, hsa-miR-505-3p, hsa-miR-183-5p, hsa-miR-502-3p, hsa-miR-92b-3p, hsa-miR-484, hsa-miR-335-5p, hsa-let-7d-5p, hsa-miR-185-5p, hsa-miR-744-5p,
hsa-miR-92b-5p, hsa-miR-378a-3p, hsa-miR-3181, hsa-miR-328-3p, hsa-miR-30a-5p, hsa-miR-22-3p, hsa-miR-339-3p, hsa-miR-320a-3p, hsa-miR-877-3p, hsa-miR-378a-5p, hsa-miR-32-5p, hsa-let-7e-5p, hsa-miR-29c-3p, hsa-miR-423-5p, hsa-miR-661, hsa-miR-30d-5p, hsa-miR-151a-5p, hsa-miR-30e-5p, hsa-miR-590-3p, hsa-miR-559, hsa-miR-122-5p, hsa-miR-935, hsa-miR-324-3p, hsa-miR-361-5p, hsa-miR-512-5p,
hsa-miR-320e, hsa-miR-103a-2-5p, hsa-miR-15b-5p, hsa-miR-24-3p, hsa-miR-93-5p, hsa-miR-152-3p, hsa-miR-153-3p, hsa-miR-148b-5p, hsa-miR-1229-3p, hsa-let-7b-5p, hsa-miR-128-3p, hsa-miR-624-3p, hsa-miR-423-3p, hsa-miR-1260b, hsa-let-7f-5p, hsa-miR-331-3p, hsa-miR-769-5p, hsa-miR-582-5p, hsa-miR-132-3p, hsa-miR-23a-3p, hsa-miR-589-5p, hsa-miR-620, hsa-miR-19b-3p, hsa-miR-29b-3p, hsa-miR-27a-3p,
hsa-miR-133b, hsa-miR-17-5p
